Gene set: Leukemia, Erythroblastic, Acute
Species: Homo sapiens
Database: Harmonizome dataset CTD Gene-Disease Associations
Link: http://ctdbase.org/detail.go?type=disease&acc=MESH:D004915
Set type: disease
Association: gene-disease associations by manual literature curation
Measurement: association by literature curation

Genes (10):
- UMPS (uridine monophosphate synthetase)
- DHODH (dihydroorotate dehydrogenase (quinone))
- CAD (carbamoyl-phosphate synthetase 2, aspartate transcarbamylase, and dihydroorotase)
- PARP1 (poly(ADP-ribose) polymerase 1)
- TYMS (thymidylate synthetase)
- PRC1 (protein regulator of cytokinesis 1)
- CASP8 (caspase 8)
- BCL2 (BCL2 apoptosis regulator)
- VCAM1 (vascular cell adhesion molecule 1)
- ABCC2 (ATP binding cassette subfamily C member 2)
